Organism: Homo sapiens
Source: Harmonizome dataset GO Biological Process Annotations 2025
Set type: biological process
Association: gene-biological process associations from curated gene annotations
Measurement: association by literature curation

Genes (18):
VSIG2, CDO1, PM20D1, MTHFR, TSTD1, MTHFD1, DPEP1, MPST, FMO1, MTR, NOX4, LOC102724560, MTRR, MSRA, RAI1, MMUT, ADI1, GCLC

Gene list: sulfur amino acid metabolic process
The chemical reactions and pathways involving amino acids containing sulfur, comprising cysteine, homocysteine, methionine and selenocysteine. (Gene Ontology, GO_0000096)
Link: http://amigo.geneontology.org/amigo/term/GO:0000096
